GO term: phosphatidylinositol-4-phosphate binding
Species: Saccharomyces cerevisiae S288C
Database: Gene Ontology annotations
Description: Binding to phosphatidylinositol-4-phosphate, a derivative of phosphatidylinositol in which the inositol ring is phosphorylated at the 4' position.
Identifier: GO:0070273
Parent terms: is a anion binding; is a phosphatidylinositol phosphate binding
Aspect: molecular function
Evidence codes: IBA biological aspect of ancestor; IDA direct assay; IEA electronic annotation; IMP mutant phenotype

Genes annotated directly (20):
- ATG18 (phosphoinositide binding protein ATG18): enables, IDA PMID:15155809
- ATG21 (Atg21p): enables, IDA PMID:15155809
- BEM1 (phosphatidylinositol-3-phosphate-binding protein BEM1): enables, IDA PMID:17581820
- CDC10 (septin CDC10): enables, IDA PMID:12665577
- CDC11 (septin CDC11): enables, IDA PMID:12665577; IMP PMID:12665577
- CDC12 (septin CDC12): enables, IDA PMID:12665577
- CDC3 (septin CDC3): enables, IDA PMID:12665577
- DRS2 (aminophospholipid-translocating P4-type ATPase DRS2): enables, IDA PMID:24045945; IDA PMID:31243363
- EGD2 (Egd2p): enables, IDA PMID:16343487
- GGA2 (phosphatidylinositol 4-phosphate-binding protein): enables, IDA PMID:18287542; IMP PMID:18287542
- HSV2 (phosphatidylinositol-3,5-bisphosphate binding protein HSV2): enables, IDA PMID:15155809
- KES1 (oxysterol-binding protein KES1): enables, IDA PMID:20729555; IDA PMID:22162133
- MSS4 (1-phosphatidylinositol-4-phosphate 5-kinase): enables, IDA PMID:22562153
- OSH6 (oxysterol-binding protein OSH6): enables, IDA PMID:16156791
- RGD1 (GTPase-activating protein RGD1): enables, IDA PMID:18845541; IMP PMID:18845541
- SEC2 (guanine nucleotide exchange factor SEC2): enables, IDA PMID:20493815; IMP PMID:20493815
- SPF1 (ion-transporting P-type ATPase SPF1): enables, IDA PMID:30785834
- STV1 (H(+)-transporting V0 sector ATPase subunit a): enables, IDA PMID:28720663; IMP PMID:28720663
- TEL1 (DNA-binding protein kinase TEL1): enables, IDA PMID:37303233
- VPS74 (Vps74p): enables, IDA PMID:19837035; IDA PMID:20026658; IMP PMID:20026658; IEA; 1 more
